# ASPSCR1 (ASPSCR1 tether for SLC2A4, UBX domain containing)

Organism: Homo sapiens
Source: TransmiR v3, ChIP-seq

Level 1: binding at a predicted promoter (271):
hsa-let-7c, hsa-let-7g, hsa-mir-10392, hsa-mir-10393, hsa-mir-10394, hsa-mir-10395, hsa-mir-10396a, hsa-mir-10397, hsa-mir-10399, hsa-mir-10526, hsa-mir-107, hsa-mir-10a, hsa-mir-11401, hsa-mir-1179, hsa-mir-1184-1, hsa-mir-1205, hsa-mir-1206, hsa-mir-1207, hsa-mir-12114, hsa-mir-12115, hsa-mir-12117, hsa-mir-12119, hsa-mir-12122, hsa-mir-12126, hsa-mir-12127,
hsa-mir-12128, hsa-mir-12130, hsa-mir-12136, hsa-mir-1225, hsa-mir-1231, hsa-mir-1249, hsa-mir-125b-1, hsa-mir-125b-2, hsa-mir-1285-2, hsa-mir-1286, hsa-mir-1296, hsa-mir-1301, hsa-mir-1302-10, hsa-mir-1302-3, hsa-mir-1302-7, hsa-mir-1305, hsa-mir-1306, hsa-mir-139, hsa-mir-146a, hsa-mir-153-1, hsa-mir-1538, hsa-mir-1587, hsa-mir-15a, hsa-mir-16-1, hsa-mir-181a-2,
hsa-mir-181b-2, hsa-mir-181c, hsa-mir-181d, hsa-mir-1843, hsa-mir-185, hsa-mir-190b, hsa-mir-193b, hsa-mir-1972-1, hsa-mir-1972-2, hsa-mir-22, hsa-mir-2276, hsa-mir-23a, hsa-mir-23b, hsa-mir-24-1, hsa-mir-24-2, hsa-mir-26b, hsa-mir-27a, hsa-mir-27b, hsa-mir-28, hsa-mir-2861, hsa-mir-3065, hsa-mir-3085, hsa-mir-3128, hsa-mir-3136, hsa-mir-3142,
hsa-mir-3148, hsa-mir-3150a, hsa-mir-3156-3, hsa-mir-3159, hsa-mir-3166, hsa-mir-3176, hsa-mir-3178, hsa-mir-3180-1, hsa-mir-3180-2, hsa-mir-3180-3, hsa-mir-3180-4, hsa-mir-3180-5, hsa-mir-3183, hsa-mir-3184, hsa-mir-3188, hsa-mir-3190, hsa-mir-3191, hsa-mir-3193, hsa-mir-326, hsa-mir-330, hsa-mir-337, hsa-mir-339, hsa-mir-33b, hsa-mir-342, hsa-mir-3609,
hsa-mir-3610, hsa-mir-3613, hsa-mir-3618, hsa-mir-3620, hsa-mir-3648-2, hsa-mir-3650, hsa-mir-3658, hsa-mir-365a, hsa-mir-3661, hsa-mir-3678, hsa-mir-3686, hsa-mir-3907, hsa-mir-3908, hsa-mir-3913-1, hsa-mir-3913-2, hsa-mir-3919, hsa-mir-3928, hsa-mir-3960, hsa-mir-3972, hsa-mir-3975, hsa-mir-4258, hsa-mir-4260, hsa-mir-4266, hsa-mir-4280, hsa-mir-4298,
hsa-mir-4322, hsa-mir-4326, hsa-mir-4425, hsa-mir-4433a, hsa-mir-4435-1, hsa-mir-4435-2, hsa-mir-4465, hsa-mir-4479, hsa-mir-4488, hsa-mir-4492, hsa-mir-4496, hsa-mir-4508, hsa-mir-4513, hsa-mir-4514, hsa-mir-4515, hsa-mir-4522, hsa-mir-4530, hsa-mir-4638, hsa-mir-4649, hsa-mir-4660, hsa-mir-4667, hsa-mir-4668, hsa-mir-4669, hsa-mir-4672, hsa-mir-4674,
hsa-mir-4677, hsa-mir-4683, hsa-mir-4710, hsa-mir-4712, hsa-mir-4716, hsa-mir-4728, hsa-mir-4729, hsa-mir-4731, hsa-mir-4734, hsa-mir-4736, hsa-mir-4737, hsa-mir-4739, hsa-mir-4746, hsa-mir-4754, hsa-mir-4757, hsa-mir-4758, hsa-mir-4761, hsa-mir-4767, hsa-mir-4784, hsa-mir-4785, hsa-mir-4796, hsa-mir-4797, hsa-mir-486-1, hsa-mir-5004, hsa-mir-5087,
hsa-mir-5093, hsa-mir-5186, hsa-mir-5191, hsa-mir-5194, hsa-mir-548ac, hsa-mir-548e, hsa-mir-548f-3, hsa-mir-548k, hsa-mir-548u, hsa-mir-548v, hsa-mir-548z, hsa-mir-551a, hsa-mir-5584, hsa-mir-5587, hsa-mir-5589, hsa-mir-568, hsa-mir-5684, hsa-mir-5690, hsa-mir-5693, hsa-mir-5696, hsa-mir-5703, hsa-mir-5704, hsa-mir-5787, hsa-mir-581, hsa-mir-606,
hsa-mir-607, hsa-mir-6081, hsa-mir-6089-1, hsa-mir-6090, hsa-mir-612, hsa-mir-6129, hsa-mir-615, hsa-mir-626, hsa-mir-627, hsa-mir-632, hsa-mir-639, hsa-mir-643, hsa-mir-649, hsa-mir-6499, hsa-mir-6511a-2, hsa-mir-6513, hsa-mir-6529, hsa-mir-665, hsa-mir-671, hsa-mir-6717, hsa-mir-6721, hsa-mir-6726, hsa-mir-6730, hsa-mir-6736, hsa-mir-6737,
hsa-mir-6738, hsa-mir-6753, hsa-mir-6754, hsa-mir-6756, hsa-mir-6762, hsa-mir-6770-2, hsa-mir-6772, hsa-mir-6773, hsa-mir-6777, hsa-mir-6782, hsa-mir-6785, hsa-mir-6787, hsa-mir-6790, hsa-mir-6796, hsa-mir-6811, hsa-mir-6823, hsa-mir-6825, hsa-mir-6826, hsa-mir-6829, hsa-mir-6833, hsa-mir-6842, hsa-mir-6859-2, hsa-mir-6874, hsa-mir-6880, hsa-mir-6885,
hsa-mir-6886, hsa-mir-6890, hsa-mir-6892, hsa-mir-7-2, hsa-mir-7112, hsa-mir-7152, hsa-mir-7155, hsa-mir-718, hsa-mir-765, hsa-mir-7845, hsa-mir-7847, hsa-mir-7850, hsa-mir-7976, hsa-mir-8070, hsa-mir-8081, hsa-mir-8085, hsa-mir-9500, hsa-mir-9898, hsa-mir-9903, hsa-mir-9986, hsa-mir-99a

Level 2: binding at a promoter supported by high-throughput data (430):
hsa-let-7a-1, hsa-let-7a-2, hsa-let-7d, hsa-let-7f-1, hsa-let-7i, hsa-mir-100, hsa-mir-101-1, hsa-mir-101-2, hsa-mir-103a-1, hsa-mir-103a-2, hsa-mir-106b, hsa-mir-1180, hsa-mir-1183, hsa-mir-1204, hsa-mir-1226, hsa-mir-1227, hsa-mir-1237, hsa-mir-1243, hsa-mir-1248, hsa-mir-1254-1, hsa-mir-1255b-2, hsa-mir-1262, hsa-mir-1268b, hsa-mir-1273c, hsa-mir-1273d,
hsa-mir-1273f, hsa-mir-1273g, hsa-mir-1278, hsa-mir-1281, hsa-mir-1285-1, hsa-mir-1287, hsa-mir-1289-1, hsa-mir-1290, hsa-mir-1292, hsa-mir-1302-4, hsa-mir-1303, hsa-mir-1304, hsa-mir-130b, hsa-mir-1322, hsa-mir-1343, hsa-mir-138-1, hsa-mir-140, hsa-mir-147b, hsa-mir-148a, hsa-mir-148b, hsa-mir-151a, hsa-mir-1537, hsa-mir-1825, hsa-mir-186, hsa-mir-188,
hsa-mir-1908, hsa-mir-1909, hsa-mir-1914, hsa-mir-1915, hsa-mir-193a, hsa-mir-21, hsa-mir-221, hsa-mir-222, hsa-mir-2277, hsa-mir-2278, hsa-mir-2355, hsa-mir-2467, hsa-mir-25, hsa-mir-26a-2, hsa-mir-2909, hsa-mir-29b-2, hsa-mir-29c, hsa-mir-301b, hsa-mir-3064, hsa-mir-30b, hsa-mir-30c-1, hsa-mir-30d, hsa-mir-30e, hsa-mir-3115, hsa-mir-3117,
hsa-mir-3121, hsa-mir-3127, hsa-mir-3130-2, hsa-mir-3132, hsa-mir-3134, hsa-mir-3137, hsa-mir-3138, hsa-mir-3140, hsa-mir-3153, hsa-mir-3157, hsa-mir-3160-1, hsa-mir-3163, hsa-mir-3173, hsa-mir-3177, hsa-mir-3179-1, hsa-mir-3179-4, hsa-mir-3192, hsa-mir-3196, hsa-mir-3198-2, hsa-mir-3199-2, hsa-mir-3200, hsa-mir-320a, hsa-mir-320b-2, hsa-mir-324, hsa-mir-33a,
hsa-mir-340, hsa-mir-345, hsa-mir-34a, hsa-mir-3605, hsa-mir-361, hsa-mir-3614, hsa-mir-3619, hsa-mir-362, hsa-mir-3651, hsa-mir-3653, hsa-mir-3654, hsa-mir-365b, hsa-mir-3666, hsa-mir-3671, hsa-mir-3677, hsa-mir-3679, hsa-mir-3680-1, hsa-mir-3680-2, hsa-mir-3684, hsa-mir-3691, hsa-mir-3692, hsa-mir-378a, hsa-mir-378d-2, hsa-mir-378j, hsa-mir-3909,
hsa-mir-3912, hsa-mir-3917, hsa-mir-3926-1, hsa-mir-3935, hsa-mir-3938, hsa-mir-3939, hsa-mir-3940, hsa-mir-3942, hsa-mir-3944, hsa-mir-3973, hsa-mir-423, hsa-mir-424, hsa-mir-4257, hsa-mir-4263, hsa-mir-4281, hsa-mir-4285, hsa-mir-4292, hsa-mir-4296, hsa-mir-4306, hsa-mir-4315-2, hsa-mir-4434, hsa-mir-4440, hsa-mir-4441, hsa-mir-4444-1, hsa-mir-4448,
hsa-mir-4449, hsa-mir-4451, hsa-mir-4453, hsa-mir-4458, hsa-mir-4467, hsa-mir-4469, hsa-mir-4470, hsa-mir-4485, hsa-mir-4498, hsa-mir-4499, hsa-mir-4500, hsa-mir-4504, hsa-mir-450a-1, hsa-mir-450a-2, hsa-mir-450b, hsa-mir-4511, hsa-mir-4517, hsa-mir-4519, hsa-mir-4523, hsa-mir-4633, hsa-mir-4635, hsa-mir-4642, hsa-mir-4644, hsa-mir-4646, hsa-mir-4647,
hsa-mir-4648, hsa-mir-4651, hsa-mir-4657, hsa-mir-4666a, hsa-mir-4673, hsa-mir-4681, hsa-mir-4685, hsa-mir-4687, hsa-mir-4688, hsa-mir-4690, hsa-mir-4691, hsa-mir-4695, hsa-mir-4706, hsa-mir-4709, hsa-mir-4714, hsa-mir-4721, hsa-mir-4723, hsa-mir-4724, hsa-mir-4725, hsa-mir-4726, hsa-mir-4727, hsa-mir-4730, hsa-mir-4733, hsa-mir-4738, hsa-mir-4741,
hsa-mir-4744, hsa-mir-4745, hsa-mir-4748, hsa-mir-4749, hsa-mir-4750, hsa-mir-4755, hsa-mir-4764, hsa-mir-4765, hsa-mir-4769, hsa-mir-4771-2, hsa-mir-4774, hsa-mir-4775, hsa-mir-4777, hsa-mir-4779, hsa-mir-4781, hsa-mir-4786, hsa-mir-4793, hsa-mir-4795, hsa-mir-4804, hsa-mir-484, hsa-mir-4999, hsa-mir-499a, hsa-mir-5000, hsa-mir-5001, hsa-mir-5009,
hsa-mir-500a, hsa-mir-500b, hsa-mir-501, hsa-mir-5010, hsa-mir-502, hsa-mir-503, hsa-mir-5047, hsa-mir-5089, hsa-mir-5090, hsa-mir-5094, hsa-mir-5095, hsa-mir-5096, hsa-mir-532, hsa-mir-542, hsa-mir-544b, hsa-mir-548a-3, hsa-mir-548al, hsa-mir-548an, hsa-mir-548ar, hsa-mir-548at, hsa-mir-548aw, hsa-mir-548bb, hsa-mir-548c, hsa-mir-548d-1, hsa-mir-548h-1,
hsa-mir-548j, hsa-mir-548n, hsa-mir-548o-2, hsa-mir-548s, hsa-mir-550a-1, hsa-mir-550a-2, hsa-mir-550a-3, hsa-mir-553, hsa-mir-554, hsa-mir-555, hsa-mir-558, hsa-mir-5581, hsa-mir-5585, hsa-mir-5687, hsa-mir-5697, hsa-mir-5699, hsa-mir-5706, hsa-mir-574, hsa-mir-576, hsa-mir-579, hsa-mir-583, hsa-mir-584, hsa-mir-586, hsa-mir-589, hsa-mir-590,
hsa-mir-591, hsa-mir-593, hsa-mir-597, hsa-mir-600, hsa-mir-601, hsa-mir-604, hsa-mir-6073, hsa-mir-6079, hsa-mir-611, hsa-mir-6125, hsa-mir-613, hsa-mir-6132, hsa-mir-614, hsa-mir-616, hsa-mir-619, hsa-mir-620, hsa-mir-623, hsa-mir-624, hsa-mir-625, hsa-mir-628, hsa-mir-630, hsa-mir-634, hsa-mir-635, hsa-mir-636, hsa-mir-638,
hsa-mir-640, hsa-mir-642a, hsa-mir-644a, hsa-mir-647, hsa-mir-648, hsa-mir-6501, hsa-mir-6504, hsa-mir-6506, hsa-mir-6508, hsa-mir-6509, hsa-mir-6511a-1, hsa-mir-6511b-1, hsa-mir-6511b-2, hsa-mir-6512, hsa-mir-6515, hsa-mir-6516, hsa-mir-660, hsa-mir-661, hsa-mir-664a, hsa-mir-664b, hsa-mir-6719, hsa-mir-6723, hsa-mir-6728, hsa-mir-6729, hsa-mir-6734,
hsa-mir-6739, hsa-mir-6740, hsa-mir-6741, hsa-mir-6743, hsa-mir-6746, hsa-mir-6747, hsa-mir-6749, hsa-mir-6750, hsa-mir-6751, hsa-mir-6752, hsa-mir-6755, hsa-mir-6758, hsa-mir-6759, hsa-mir-6763, hsa-mir-6766, hsa-mir-6769a, hsa-mir-6770-1, hsa-mir-6770-3, hsa-mir-6776, hsa-mir-6778, hsa-mir-6779, hsa-mir-6780a, hsa-mir-6781, hsa-mir-6784, hsa-mir-6786,
hsa-mir-6789, hsa-mir-6791, hsa-mir-6793, hsa-mir-6802, hsa-mir-6803, hsa-mir-6804, hsa-mir-6808, hsa-mir-6810, hsa-mir-6816, hsa-mir-6818, hsa-mir-6819, hsa-mir-6821, hsa-mir-6822, hsa-mir-6824, hsa-mir-6827, hsa-mir-6831, hsa-mir-6832, hsa-mir-6836, hsa-mir-6838, hsa-mir-6840, hsa-mir-6844, hsa-mir-6846, hsa-mir-6847, hsa-mir-6852, hsa-mir-6853,
hsa-mir-6854, hsa-mir-6856, hsa-mir-6858, hsa-mir-6859-3, hsa-mir-6862-1, hsa-mir-6862-2, hsa-mir-6866, hsa-mir-6867, hsa-mir-6868, hsa-mir-6869, hsa-mir-6871, hsa-mir-6875, hsa-mir-6879, hsa-mir-6881, hsa-mir-6882, hsa-mir-6889, hsa-mir-6891, hsa-mir-6894, hsa-mir-6895, hsa-mir-7-1, hsa-mir-7106, hsa-mir-7107, hsa-mir-7109, hsa-mir-711, hsa-mir-7113,
hsa-mir-7114, hsa-mir-7150, hsa-mir-7161, hsa-mir-761, hsa-mir-762, hsa-mir-7641-2, hsa-mir-7705, hsa-mir-7706, hsa-mir-7844, hsa-mir-7851, hsa-mir-7854, hsa-mir-7974, hsa-mir-8063, hsa-mir-8072, hsa-mir-8075, hsa-mir-8082, hsa-mir-8086, hsa-mir-877, hsa-mir-922, hsa-mir-92b, hsa-mir-93, hsa-mir-933, hsa-mir-938, hsa-mir-940, hsa-mir-941-1,
hsa-mir-941-2, hsa-mir-941-3, hsa-mir-941-4, hsa-mir-941-5, hsa-mir-943
